Regulator: Mcm6 (minichromosome maintenance complex component 6)
Species: Mus musculus
Database: RegNetwork

Targets (104):
Cdc7, Mcm2, Aurkb, Zwilch, Kif11, Pclaf, Rrm1, Tpx2, Plk1, Fbxo5, Cep55, Tk1, Sgo1, Asf1b, Kif20b, H3f3a, Mki67, Bub1b, Cdc45, Rpa1, Ckap2, Orc6, Cks1b, Gmeb2, Mcm4,
Mcm7, Gins1, Gins4, Ncaph, Ube2c, Cks2, Top2a, Orc4, Cdca5, Shcbp1, Pcna, Pola1, Ttk, Ccnb1, Pole2, Prim1, H3c14, Tipin, Rpa2, Timeless, Chek1, Prim2, Rb1, Atr, Melk,
Cdc20, Pola2, Aire, Hmgb2, Kif23, Orc2, Ndc80, Birc5, Atad2, Ncapg2, Dbf4, Slbp, Fignl1, H3c10, Orc3, Topbp1, Msh6, Spc25, Fen1, Smc4, Pbk, Rfc3, Exo1, Aurka, Cdt1,
Dmrtc2, Atrip, Pole, Cenpa, Cdkn1a, Racgap1, Mcm10, Lig1, Rrm2, Clspn, Tyms, Cdk1, Ccnb2, Rfc2, Orc1, Cenph, Uhrf1, Cdk2, Trip13, Dnmt1, Kif22, Mcm3, Pold1, Ezh2, Orc5,
Rpa3, Ccna2, Ncapg, Kntc1
